2-oxoadipate dehydrogenase activity
Sus scrofa, Gene Ontology annotations

Catalysis of the reaction: 2-oxoadipate + H+ + N(6)-[(R)-lipoyl]-L-lysyl-[dihydrolipoyllysine-residue succinyltransferase] = CO2 + N(6)-[(R)-S(8)-glutaryldihydrolipoyl]-L-lysyl-[dihydrolipoyllysine-residue succinyltransferase].

Identifier: GO:0160166
Parent terms: is a oxidoreductase activity, acting on the aldehyde or oxo group of donors, disulfide as acceptor
Aspect: molecular function
Evidence codes: IEA electronic annotation

Genes annotated directly (1):
- DHTKD1 (dehydrogenase E1 and transketolase domain containing 1): enables, IEA
